membrane depolarization (GO:0051899)
Danio rerio, FishEnrichr library GO Biological Process 2018

Set type: genes annotated to a Gene Ontology biological process

Genes (11):
cacna1g, cacna1ha, cacna1hb, cacna1ia, scn12aa, scn1laa, scn1lab, scn4aa, scn4ab, scn8aa, scn8ab
